Compound: THERAPEUTIC ANDROGEN
Species: Homo sapiens
Database: DGIdb

Targets (17):
- FST (follistatin): NCI
- TAC1 (tachykinin precursor 1): NCI
- CD9 (CD9 molecule): NCI
- NTRK1 (neurotrophic receptor tyrosine kinase 1): NCI
- FOLH1 (folate hydrolase 1): NCI
- VDR (vitamin D receptor): NCI
- IGF2 (insulin like growth factor 2): NCI
- AQP9 (aquaporin 9): NCI
- CD52 (CD52 molecule): NCI
- NR3C1 (nuclear receptor subfamily 3 group C member 1): NCI
- GADD45G (growth arrest and DNA damage inducible gamma): NCI
- PTH (parathyroid hormone): NCI
- AKR1C3 (aldo-keto reductase family 1 member C3): NCI
- TGFB1 (transforming growth factor beta 1): NCI
- TAT (tyrosine aminotransferase): NCI
- AQP1 (aquaporin 1 (Colton blood group)): NCI
- GSTP1 (glutathione S-transferase pi 1): NCI
